DNA (6-4) photolyase activity (GO:0003914)
Homo sapiens, miEAA, GO Annotations indirect mature

microRNAs (110):
hsa-let-7a-5p, hsa-let-7b-5p, hsa-let-7c-5p, hsa-let-7d-5p, hsa-let-7e-5p, hsa-let-7f-5p, hsa-let-7g-5p, hsa-let-7i-5p, hsa-miR-103b, hsa-miR-106b-5p, hsa-miR-10a-5p, hsa-miR-10b-5p, hsa-miR-1193, hsa-miR-1207-3p, hsa-miR-1233-5p, hsa-miR-1252-5p, hsa-miR-1273h-5p, hsa-miR-130b-3p, hsa-miR-130b-5p, hsa-miR-140-3p, hsa-miR-149-3p, hsa-miR-17-5p, hsa-miR-186-3p, hsa-miR-18a-3p, hsa-miR-20a-5p,
hsa-miR-20b-5p, hsa-miR-216b-3p, hsa-miR-2276-5p, hsa-miR-2277-3p, hsa-miR-24-3p, hsa-miR-2467-5p, hsa-miR-30b-3p, hsa-miR-3130-3p, hsa-miR-3136-3p, hsa-miR-3188, hsa-miR-324-5p, hsa-miR-33a-5p, hsa-miR-340-5p, hsa-miR-3612, hsa-miR-3689a-3p, hsa-miR-3689b-3p, hsa-miR-3689c, hsa-miR-370-5p, hsa-miR-3927-3p, hsa-miR-3939, hsa-miR-3974, hsa-miR-3975, hsa-miR-4263, hsa-miR-4284, hsa-miR-4320,
hsa-miR-4458, hsa-miR-4474-3p, hsa-miR-4496, hsa-miR-449b-3p, hsa-miR-4500, hsa-miR-4533, hsa-miR-4643, hsa-miR-4649-3p, hsa-miR-4650-3p, hsa-miR-4684-5p, hsa-miR-4728-5p, hsa-miR-4735-5p, hsa-miR-4747-5p, hsa-miR-4753-5p, hsa-miR-4793-3p, hsa-miR-485-5p, hsa-miR-504-5p, hsa-miR-5089-5p, hsa-miR-513a-5p, hsa-miR-5196-5p, hsa-miR-519d-3p, hsa-miR-532-3p, hsa-miR-5582-5p, hsa-miR-576-5p, hsa-miR-580-5p,
hsa-miR-603, hsa-miR-6069, hsa-miR-6077, hsa-miR-6124, hsa-miR-6134, hsa-miR-619-5p, hsa-miR-642a-5p, hsa-miR-650, hsa-miR-6506-5p, hsa-miR-651-3p, hsa-miR-6730-5p, hsa-miR-6734-3p, hsa-miR-6752-3p, hsa-miR-6768-3p, hsa-miR-6778-5p, hsa-miR-6779-5p, hsa-miR-6780a-5p, hsa-miR-6785-5p, hsa-miR-6799-5p, hsa-miR-6812-3p, hsa-miR-6825-5p, hsa-miR-6831-5p, hsa-miR-6883-5p, hsa-miR-6884-5p, hsa-miR-6886-3p,
hsa-miR-6892-3p, hsa-miR-7106-5p, hsa-miR-7108-5p, hsa-miR-7155-3p, hsa-miR-8057, hsa-miR-8064, hsa-miR-8485, hsa-miR-93-5p, hsa-miR-938, hsa-miR-98-5p
